Trifluoperazine
Homo sapiens, Harmonizome dataset CTD Gene-Chemical Interactions

A member of the class of phenothiazines that is phenothiazine having a trifluoromethyl subsitituent at the 2-position and a 3-(4-methylpiperazin-1-yl)propyl group at the N-10 position. (Chemical Entities of Biological Interest Ontology, CHEBI_45951)

Link: http://ctdbase.org/detail.go?type=chem&acc=D014268
Set type: chemical
Association: gene-chemical associations by manual literature curation
Measurement: association by literature curation

Genes (28):
ABCB1 ACHE AKT1 BAX BCL2 CAMK2A CASP3 EIF4EBP1 GABBR1 GABBR2 HIF1A IL12B KCNH2 KCNN2 MAPK1 MAPK14 MAPK3 MAPK8 MAPK9 MTOR MYL9 NR3C1 PARP1 PRL REL
RPS6KB1 SLC5A6 UGT1A4
